Ovarian carcinoma antigen CA125 (MUC16)
Therapeutic Target Database, clinical trial target

Gene: MUC16
Synonyms: Ovarian cancerrelated tumor marker CA125; Mucin16; MUC16; CA125
Class: Mucin
Function: Thought to provide a protective, lubricating barrier against particles and infectious agents at mucosal surfaces.

Drugs by highest clinical status
Phase 3: Oregovomab
Phase 2/3: Abagovomab
Phase 1/2: REGN4018; REGN5668
Phase 1: DMUC-5754A; JCAR020 (immunomodulator); PRGN-3005
Discontinued in Phase 1: RG7458
